Gene list: KON
Species: Homo sapiens
Database: Harmonizome dataset Sanger Dependency Map Cancer Cell Line Proteomics
Description: cell line derived from -666 (Catalogue of Somatic Mutations In Cancer)
Link: https://cellmodelpassports.sanger.ac.uk/passports/SIDM00604
Set type: cell line
Association: gene-cell line associations by differential expression of genes across cell lines
Measurement: protein expression by mass spectrometry

Higher abundance (99):
TBL3, SLC4A7, LRRC8A, WDR18, RRP12, SYAP1, SLC25A22, FILIP1L, SUN5, WDR75, HEATR1, ORC2, SEH1L, NAT10, ZWILCH, TCOF1, SYNE3, TMLHE, DDX50, NOP56, BCAS2, DHX15, MYO1B, MYBBP1A, PPIF,
NOC3L, NHP2, AMIGO2, LYAR, RBMXL1, TMEM223, NUP188, NUMA1, SF3B3, NDUFAF1, NUP205, ZC3H18, WDR33, ETFDH, CEBPB, HOXD3, BEND3, DDX27, HNRNPL, TMSB4Y, RAE1, PRPF19, DDX18, SNAP23, MAD1L1,
NUP35, NUP214, CDC5L, RRP8, ZFR, SLC7A5, HRAS, LOC646626, RBPJ, NOP58, CSTF3, SF3A1, NOLC1, ANKS6, NUP43, RALY, RWDD1, DIDO1, NEDE, ZNF638, NUP98, LEMD3, RANBP2, NUP85, AHCTF1,
DIAPH3, SLC3A2, SNRNP200, PELP1, NUP107, NUP37, FBL, USP11, NUP88, RSL1D1, TPR, NUP93, PLRG1, EBNA1BP2, F3, NUP133, RCC1, BRIX1, NIP7, NUP155, NUP153, NUP54, DDX21, NUP160

Lower abundance (95):
ABCF2, ADAM15, AKAP9, ANKFY1, ARMC6, BCKDHA, BCKDHB, C11orf68, C1orf52, CCDC117, CHMP5, CKB, CPSF6, DDX17, DFFA, DNAJC17, EXOC7, FAM184A, FAM50A, FBXO2, GINS4, GRHPR, HADH, HECTD3, HNRNPH2,
HNRNPLL, IFI35, INPPL1, IPO8, ITGA4, KANK2, KDM5B, KHSRP, KRT73, LAMTOR1, LIPA, LSM1, LUC7L2, LUC7L3, MYO5B, NAPG, NCAPD3, NEMF, NFU1, NIT2, NPEPPS, NT5DC1, OSBPL11, PABPC1, PCIF1,
PFDN4, PIK3R4, PKHD1, PLEKHA1, POLE4, POU2F1, PPP6R3, PPTC7, RBM33, RBM47, RILPL1, RNF20, RNMT, RPIA, RSPRY1, RTF1, SAP30BP, SARNP, SCAF8, SLC12A9, SNAPIN, SNRPA, SNRPC, SORBS3, SPC25,
SPG7, SRSF1, SRSF3, SSU72, STRIP1, TAF15, TGS1, TLK1, TMEM98, TRIP11, TSC22D4, TSNAX, TSPAN13, WBP2, XPR1, ZFP91, ZFTRAF1, ZNF24, ZNF593, ZW10
